ZSCAN4 (zinc finger and SCAN domain containing 4)
Homo sapiens, ChEA3 tissue library, innate immunity

Content: genes co-expressed with the factor in samples of this tissue

Co-expressed genes (300):
RP11-114G11.3, DND1, HSPA8P14, PRH1, RP11-411B10.4, NPM1P29, RP13-580B18.1, RP4-675G8.3, AP000445.1, RP11-531F16.3, OR5T1, KLF2P1, RP11-261B23.2, RP11-397G17.1, BOLA3P2, CTB-55P19.1, CTC-394G3.1, RP11-175I17.6, FAM25EP, DUXA, DUX4L18, RP11-96C23.12, RP5-860F19.8, MTND2P6, RP11-118B18.3,
CTD-2186M15.1, SETP16, TMEM202, RP13-395E19.4, EMCN, FTH1P24, SETP22, SUDS3P1, RPL23AP97, LRRC43, ANKK1, RP11-49C9.2, RP3-425C14.6, NOX1, ZAR1L, SI, MRPS10P1, HNRNPKP1, TTLL13, RP11-745A24.1, RPL7P7, RAP1AP, ASPG, RP11-606M12.1, RP11-727A23.1,
FMO1, PRR9, ZNF28, RP11-231C14.6, CYP2F2P, RP11-1378G18.1, RP11-756P10.3, SLC7A9, TRGV3, AC243756.1, RAB6D, VENTXP4, SPDYE10, WFDC2, CTC-454I21.3, APOBEC2, RP1-27O5.3, ZNF773, SACK1E, AC007919.18, ZC3HAV1L, RP11-1079J22.1, RP11-480I12.9, ZNF816, TTLL6,
CRIPTO3, FGD5P1, TMPRSS7, TAT, RP11-621K7.1, RP11-23J9.7, RPL18P10, RP11-79D8.2, KCNH6, AC004076.7, AC067945.3, RP11-157K17.5, CTC-451P13.1, GTF3C3, ATE1OSP, TACR2, TAF9BP1, CYB561D1, BIN2P1, RPL23AP53, PRSS8, RLIMP1, CYP4F62P, PRR4, ARHGAP8,
H2AZP1, AC005086.3, XXBAC-BPG111L9.11, COX20P2, SNAP47, TSPAN19, SUMO2P8, ZNF674, RPS21P4, RP5-1106H14.1, OR7E97P, RNF32, AC008264.4, RP11-972P1.8, AC068724.1, KIFBP, RP11-795A2.2, MYBPC1, RP4-800O15.3, AIFM1P1, RP11-795A2.3, NDUFAF4P4, AC004941.5, CTC-457E21.4, RP1-131F15.2,
KB-1205A7.1, KCNK12, MYRFL, ALG1L3P, AC066692.3, RP11-293B20.2, H4C10P, YWHAEP7, FAM170A, RP11-8P13.1, MAGEA9B, TERF1P5, RP3-405J10.5, LRIT2, RP3-415N12.1, NDUFA3P1, RP11-176H8.3, SUCLG2P2, RP11-266L9.1, ZNF567, RP11-330C7.3, NPM1P35, RP11-177A2.5, FAR2P3, CH507-152C13.4,
CTD-2017C7.3, RPL7P25, GREP1, SLC25A15P5, RP11-114F3.5, ELF5, RP11-39E3.4, HMGB3P22, GPR52, WNT4, RP11-382B18.3, MESP2, CRYZP1, RP11-259P15.1, RP11-578F21.1, METTL16, SFTPA2, PHB1P19, TMEM53, CTB-102L5.4, RP11-631M21.7, CTD-2651B20.5, TMPPE, CTD-3006G17.2, DPY19L1P2,
AC005752.10, SLC5A1, PDCD5P2, RP11-5P18.1, UPF3AP3, C10orf67, FAM32BP, TPTE2P1, RP11-548K23.11, POT1, RP11-10K17.3, RPSAP8, FMO6P, SFXN4, TBCCD1, ERP27, AC068522.4, RP11-638I2.10, MALRD1, B3GALNT1P1, NOS3, DCLRE1C, RP5-1022E24.6, KCNT1, CYP11A1,
ACTR3C, MTND4P14, RP5-1021I20.4, INSL6, LRRC37A7P, NELFA, AL513412.1, RP11-298A10.1, RP11-124D2.7, EXTL1, HIF3A, RP11-77K12.7, FBXO4, RARS2, PAK1IP1, CYP4F60P, BHMT2, AL355480.4, ASH2L, RP11-193H5.2, RAD51B, ZNF681, CLNK, CD300LG, ABCB7,
COX4I1P2, IGSF1, MAP3K15, PPIAP33, THAP8, LDB3, GPATCH1, FANCD2OS, RP11-407P15.1, ADAM20, HNRNPA1P64, RPL9P30, TMEM135, GAPDHP62, AC016894.1, GABRR1, RP11-1134I14.2, DUTP6, RP11-15J10.8, HNRNPA3P9, HARBI1, TAF2, SPINK2, RPL7P26, PPL,
EXOSC8, PARP11, C8orf34, CTD-2124B8.2, RP11-259G18.3, AC005077.14, RP11-515E23.1, ABCC2, AC007881.4, HMGB1P39, XAGE5, FUT2, RP11-151F5.2, RPS15AP10, UPK3BP1, POU6F1, RPL7P44, LEAP2, COX6B2, DNAH9, RP11-483G21.3, CYP2F1, MISP, SGK2, GGACT,
SLC35G2, RP11-397E7.1, ARMH3, MARCHF10, ATP13A5, RPL17P22, RP11-124L9.1, ZNF324B, ST7, KTI12, MYADML, RPL29P33, SAMD7, GPX2, SPATA1, PABPC1P4, HLF, CYP4F32P, RP11-848P1.9, GNMT, MRPL30P1, CES3, SHCBP1L, CHRM5, MIS12
